TG(20:4(5Z,8Z,11Z,14Z)/20:5(5Z,8Z,11Z,14Z,17Z)/18:3(9Z,12Z,15Z))
Homo sapiens, Harmonizome dataset HMDB Metabolites of Enzymes

Link: http://www.hmdb.ca/metabolites/HMDB54302
Set type: metabolite
Association: protein-metabolite associations by manual literature curation
Measurement: association by literature curation

Genes (34):
- LIPC (lipase C, hepatic type)
- PNPLA4 (patatin like domain 4, phospholipase and triacylglycerol lipase)
- APOB (apolipoprotein B)
- LIPE (lipase E, hormone sensitive type)
- MOGAT3 (monoacylglycerol O-acyltransferase 3)
- MOGAT1 (monoacylglycerol O-acyltransferase 1)
- CPT2 (carnitine palmitoyltransferase 2)
- PNPLA3 (patatin like domain 3, 1-acylglycerol-3-phosphate O-acyltransferase)
- DGAT2 (diacylglycerol O-acyltransferase 2)
- PNLIPRP2 (pancreatic lipase related protein 2 (gene/pseudogene))
- LPL (lipoprotein lipase)
- APOA1 (apolipoprotein A1)
- CD36 (CD36 molecule (CD36 blood group))
- SLC27A1 (solute carrier family 27 member 1)
- MTTP (microsomal triglyceride transfer protein)
- CPT1B (carnitine palmitoyltransferase 1B)
- APOA5 (apolipoprotein A5)
- LIPA (lipase A, lysosomal acid type)
- CEL (carboxyl ester lipase)
- APOA4 (apolipoprotein A4)
- CES1 (carboxylesterase 1)
- CPT1A (carnitine palmitoyltransferase 1A)
- DGAT1 (diacylglycerol O-acyltransferase 1)
- PNLIPRP1 (pancreatic lipase related protein 1)
- APOC3 (apolipoprotein C3)
- MOGAT2 (monoacylglycerol O-acyltransferase 2)
- MGLL (monoglyceride lipase)
- LIPG (lipase G, endothelial type)
- P4HB (prolyl 4-hydroxylase subunit beta)
- CETP (cholesteryl ester transfer protein)
- PNLIP (pancreatic lipase)
- LIPF (lipase F, gastric type)
- PLB1 (phospholipase B1)
- APOE (apolipoprotein E)
